Structure: SM2L.apa
Species: Caenorhabditis elegans
Database: Alliance of Genome Resources curated wild-type expression
Description: post-embryonic cell of pedigree SM2L.apa
Identifier: WBbt:0007317
Parent terms: is a post-embryonic cell

Genes expressed here (1):
- dig-1 (Mesocentin): (Nematoda Life Stage, in situ reporter) PMID:16887823
